PMC6984609 F1
Homo sapiens, Enrichr library PFOCR Pathways 2023

Study: PMC6984609
Set type: genes read from a pathway figure of a published paper
Resource: https://pfocr.wikipathways.org/

Genes (38):
ATG16L1, BCL2, C2, CASP1, CASP14, CASP3, CD4, CHUK, CLDN2, EIF2AK4, ERN1, GSK3B, IFNB1, IL10, IL16, IL18, IL1B, IL22, IL22B, IL6, IRF3, IRGM, IRGM2, LRP3, LRRK2,
MCL1, MTOR, NLRP3, NOD2, OPTN, PTPN2, PTPN22, RAB2A, RIPK2, TIRAP, TLR2, TLR4, TNF
